Organism: Gallus gallus
Source: miRDB v6.0
Method: targets predicted by MirTarget, scored from 50 to 100; a score above 80 is most likely real

Predicted targets, score 80 to 90 (86):
- PRKX (protein kinase cAMP-dependent catalytic subunit PRKX)
- SBNO2 (strawberry notch homolog 2)
- MFSD7 (major facilitator superfamily domain containing 7)
- SCAF11 (SR-related CTD-associated factor 11)
- SYNJ2BP (synaptojanin 2 binding protein)
- HECTD2 (HECT domain E3 ubiquitin protein ligase 2)
- UBA3 (ubiquitin like modifier activating enzyme 3)
- SLC26A4 (solute carrier family 26 member 4)
- GAD1 (glutamate decarboxylase 1)
- DHCR7 (7-dehydrocholesterol reductase)
- KAT6A (lysine acetyltransferase 6A)
- ADRA2C (adrenoceptor alpha 2C)
- ATP13A3 (ATPase 13A3)
- EXOC6B (exocyst complex component 6B)
- LOC770271 (uncharacterized LOC770271)
- LUM (lumican)
- RCL1 (RNA terminal phosphate cyclase like 1)
- CMYA5 (cardiomyopathy associated 5)
- CORO1C (coronin 1C)
- DCLK1 (doublecortin like kinase 1)
- PXDN (peroxidasin)
- FOXN3 (forkhead box N3)
- FAM114A2 (family with sequence similarity 114 member A2)
- ZBTB20 (zinc finger and BTB domain containing 20)
- STRN (striatin)
- CHIC2 (cysteine rich hydrophobic domain 2)
- GRPEL2 (GrpE like 2, mitochondrial)
- TMOD3 (tropomodulin 3)
- PPP1R2 (protein phosphatase 1 regulatory inhibitor subunit 2)
- AGPAT3 (1-acylglycerol-3-phosphate O-acyltransferase 3)
- DPAGT1 (dolichyl-phosphate N-acetylglucosaminephosphotransferase 1)
- PCGF6 (polycomb group ring finger 6)
- FBXL4 (F-box and leucine rich repeat protein 4)
- FAM171B (family with sequence similarity 171 member B)
- ADAMTS5 (ADAM metallopeptidase with thrombospondin type 1 motif 5)
- ATAD1 (ATPase family, AAA domain containing 1)
- VAPB (VAMP associated protein B and C)
- PIAS1 (protein inhibitor of activated STAT 1)
- TM9SF2 (transmembrane 9 superfamily member 2)
- PDLIM5 (PDZ and LIM domain 5)
- VCL (vinculin)
- TBCC (tubulin folding cofactor C)
- TNFRSF1A (TNF receptor superfamily member 1A)
- LRP6 (LDL receptor related protein 6)
- TRMT61A (tRNA methyltransferase 61A)
- TTLL1 (tubulin tyrosine ligase like 1)
- DCAF7 (DDB1 and CUL4 associated factor 7)
- CA5A (carbonic anhydrase 5A)
- SVOPL (SVOP like)
- ZNF592 (zinc finger protein 592)
- DPF3 (double PHD fingers 3)
- TCF12 (transcription factor 12)
- B3GALT2 (beta-1,3-galactosyltransferase 2)
- STX17 (syntaxin 17)
- BMP10 (bone morphogenetic protein 10)
- LIPI (lipase I)
- RBM27 (RNA binding motif protein 27)
- KAZN (kazrin, periplakin interacting protein)
- TMX4 (thioredoxin related transmembrane protein 4)
- PIP4K2A (phosphatidylinositol-5-phosphate 4-kinase type 2 alpha)
- ENPP3 (ectonucleotide pyrophosphatase/phosphodiesterase 3)
- TPD52L2 (tumor protein D52 like 2)
- UBE3C (ubiquitin protein ligase E3C)
- KIF14 (kinesin family member 14)
- SLC38A9 (solute carrier family 38 member 9)
- SS18L1 (SS18L1, nBAF chromatin remodeling complex subunit)
- KRT24 (keratin 24)
- MYDGF (myeloid derived growth factor)
- MOB4 (MOB family member 4, phocein)
- DZIP1L (DAZ interacting zinc finger protein 1 like)
- GMIP (GEM interacting protein)
- PHACTR3 (phosphatase and actin regulator 3)
- TOX3 (TOX high mobility group box family member 3)
- SIKE1 (suppressor of IKBKE 1)
- IKBIP (IKBKB interacting protein)
- DIPK2A (divergent protein kinase domain 2A)
- HTR2B (5-hydroxytryptamine receptor 2B)
- RHAG (Rh associated glycoprotein)
- GLCCI1 (glucocorticoid induced 1)
- CDH11 (cadherin 11)
- GPAM (glycerol-3-phosphate acyltransferase, mitochondrial)
- SBK3 (SH3 domain binding kinase family member 3)
- WDR26 (WD repeat domain 26)
- ZNF706 (zinc finger protein 706)
- SDR42E2 (short chain dehydrogenase/reductase family 42E, member 2)
- SEC22B (SEC22 homolog B, vesicle trafficking protein)

Predicted targets, score 90 to 100 (26):
ATF2 B4GALNT3 BAG3 C21orf91 CA13 CAMK2N1 CPSF6 ELAVL4 GPR155 HOXB3 IMPAD1 ITGA8 ITGB1 KLF6 KLHL21 PAPD5 PITPNM3 PPP2R5C RBFOX1 RETREG3 SH3YL1 SLMAP SOAT1 SUZ12 TMEM97
TTC9

Transcript models since retired from RefSeq, score 80 or more (93):
XM_004937722 XM_004937723 XM_004937725 XM_004937731 XM_004938021 XM_004938814 XM_004938815 XM_004943237 XM_004943327 XM_004945336 XM_004945338 XM_004945340 XM_004945484 XM_004947076 XM_004947920 XM_004949600 XM_004950820 XM_015276304 XM_015276310 XM_015277572 XM_015279343 XM_015279350 XM_015279361 XM_015279396 XM_015280079
XM_015280082 XM_015280708 XM_015281260 XM_015281295 XM_015283311 XM_015286063 XM_015286157 XM_015286808 XM_015286922 XM_015286924 XM_015287475 XM_015287545 XM_015287552 XM_015287553 XM_015287554 XM_015287740 XM_015287741 XM_015287742 XM_015287743 XM_015288794 XM_015288799 XM_015288805 XM_015288813 XM_015288966 XM_015289598
XM_015290507 XM_015290948 XM_015290950 XM_015290952 XM_015291310 XM_015291594 XM_015292124 XM_015292274 XM_015293018 XM_015293019 XM_015293020 XM_015293022 XM_015293023 XM_015293025 XM_015293026 XM_015293027 XM_015293028 XM_015293030 XM_015293032 XM_015293033 XM_015293034 XM_015293035 XM_015293036 XM_015293037 XM_015293038
XM_015293039 XM_015293116 XM_015294227 XM_015294228 XM_015294589 XM_015294593 XM_015294594 XM_015294595 XM_015296206 XM_015296207 XM_015296208 XM_015299426 XM_015299428 XM_015299431 XM_015300025 XM_419717 XM_420892 XM_422416

microRNA: gga-miR-7455-3p
